Organism: Xenopus tropicalis
Source: Gene Ontology annotations
Aspect: biological process
Evidence codes: IBA biological aspect of ancestor

Genes annotated directly: involved in, IBA (4):
- lin7a (lin-7 homolog A)
- pdzd11 (PDZ domain containing 11)
- mycbp2 (MYC binding protein 2, E3 ubiquitin protein ligase)
- lin7b (lin-7 homolog B)

GO term: regulation of synaptic assembly at neuromuscular junction
Any process that modulates the frequency, rate or extent of synaptic assembly at neuromuscular junctions.
Identifier: GO:0008582
Parent terms: is a regulation of developmental growth; is a regulation of synapse assembly; is a regulation of neuromuscular junction development
Regulates: regulates synaptic assembly at neuromuscular junction
